Organism: Xenopus laevis
Source: Gene Ontology annotations
Aspect: biological process
Evidence codes: IEA electronic annotation

Genes annotated directly: acts upstream of or within, IEA (9):
- adgrb2.L (adhesion G protein-coupled receptor B2 L homeolog)
- cnmd.L (chondromodulin L homeolog)
- cnmd.S (chondromodulin S homeolog)
- sars1.L (seryl-tRNA synthetase 1 L homeolog)
- sars1.S (seryl-tRNA synthetase 1 S homeolog)
- serpinf1.L (serpin peptidase inhibitor, clade F (alpha-2 antiplasmin, pigment epithelium derived factor), member 1 L homeolog)
- thbs1.S (thrombospondin 1 S homeolog)
- thbs2.L (thrombospondin 2 L homeolog)
- thbs2.S (thrombospondin 2 S homeolog)

GO term: negative regulation of angiogenesis
Any process that stops, prevents, or reduces the frequency, rate or extent of angiogenesis.
Identifier: GO:0016525
Synonyms: down regulation of angiogenesis; down-regulation of angiogenesis; downregulation of angiogenesis
Parent terms: is a regulation of angiogenesis; is a negative regulation of blood vessel morphogenesis
Regulates: negatively regulates angiogenesis
